PeBoW complex
Xenopus tropicalis, Gene Ontology annotations

A protein complex that is involved in coordinating ribosome biogenesis with cell cycle progression. In human, it is composed of Pes1, Bop1, and WDR12; in Saccharomyces the proteins are known as Nop7p, Erb1 and Ytm1 respectively.

Identifier: GO:0070545
Parent terms: is a nuclear protein-containing complex; part of nucleolus; part of 90S preribosome
Aspect: cellular component
Evidence codes: IBA biological aspect of ancestor; ISS sequence or structural similarity

Genes annotated directly (3):
- wdr12 (WD repeat domain 12): part of, ISS; IBA
- pes1 (pescadillo ribosomal biogenesis factor 1): part of, ISS; IBA
- bop1 (BOP1 ribosomal biogenesis factor): part of, ISS; IBA
